Organism: Homo sapiens
Source: Gene Ontology annotations
Aspect: biological process
Evidence codes: IBA biological aspect of ancestor; IDA direct assay; IEA electronic annotation; IMP mutant phenotype; TAS traceable author statement

Genes annotated directly (10):
- TCN1 (transcobalamin 1): involved in, TAS PMID:2777761; TAS; IEA; IBA
- CBLIF: involved in, IMP PMID:15738392; TAS; IEA; IBA
- CUBN (cubilin): involved in, TAS PMID:10080186; IDA PMID:14576052; TAS
- CD320 (CD320 molecule): involved in, IMP PMID:18779389; IMP PMID:20524213; TAS; IEA
- AMN (amnion associated transmembrane protein): involved in, IDA PMID:14576052
- ABCD4 (ATP binding cassette subfamily D member 4): involved in, IMP PMID:33845046; TAS
- TCN2 (transcobalamin 2): involved in, TAS PMID:3782074; IDA PMID:8443384; TAS; IEA; 1 more
- ABCC1 (ATP binding cassette subfamily C member 1 (ABCC1 blood group)): involved in, TAS; IEA
- LRP2 (LDL receptor related protein 2): involved in, TAS
- LMBRD1 (LMBR1 domain containing 1): involved in, IEA

Complexes and other annotated entities (1):
- Cubam cobalamin uptake receptor complex: involved in, IDA PMID:14576052

GO term: cobalamin transport
The directed movement of cobalamin (vitamin B12), a water-soluble vitamin characterized by possession of a corrin nucleus containing a cobalt atom, into, out of or within a cell, or between cells, by means of some agent such as a transporter or pore.
Identifier: GO:0015889
Synonyms: vitamin B12 transport
Parent terms: is a vitamin transport; is a nitrogen compound transport
